Regulator: TRIM21 (tripartite motif containing 21)
Organism: Homo sapiens
Source: RegNetwork

Targets (5):
NIF3L1, RO60, TRIM21, USP4, YWHAZ
